Organism: Drosophila melanogaster
Source: Gene Ontology annotations
Aspect: biological process
Evidence codes: IMP mutant phenotype

Genes annotated directly (2):
- Mgtor (Megator): involved in, IMP PMID:19273613
- Ttd14 (TRPL translocation defect 14): involved in, IMP PMID:26509977

Further genes annotated to more specific terms (6):
Abl, Klp64D, Nup154, p53, RanBPM, rempA

GO term: positive regulation of intracellular protein transport
Any process that activates or increases the frequency, rate or extent of the directed movement of proteins within cells.
Identifier: GO:0090316
Parent terms: is a positive regulation of intracellular transport; is a regulation of intracellular protein transport; is a positive regulation of protein transport
Regulates: positively regulates intracellular protein transport
Child terms with annotated genes: positive regulation of protein import into nucleus (4); positive regulation of protein export from nucleus (2)
